GO term: positive regulation of male gonad development
Species: Sus scrofa
Database: Gene Ontology annotations
Description: Any process that activates or increases the frequency, rate or extent of male gonad development.
Identifier: GO:2000020
Synonyms: positive regulation of testicular development; positive regulation of testis development
Parent terms: is a positive regulation of gonad development; is a regulation of male gonad development
Regulates: positively regulates male gonad development
Aspect: biological process
Evidence codes: IEA electronic annotation; ISS sequence or structural similarity

Genes annotated directly (5):
- NR5A1 (nuclear receptor subfamily 5 group A member 1): involved in, IEA
- DHX37 (DEAH-box helicase 37): involved in, IEA
- ZFPM2 (zinc finger protein, FOG family member 2): involved in, IEA
- WT1 (WT1 transcription factor): involved in, ISS
- SOX9 (SRY-box transcription factor 9): involved in, IEA; ISS
